negative regulation of endothelial cell apoptotic process (GO:2000352)
Mus musculus, miEAA, GO Annotations indirect mature

microRNAs (90):
mmu-miR-1970, mmu-miR-302a-3p, mmu-miR-1894-3p, mmu-miR-20b-5p, mmu-miR-466d-5p, mmu-miR-342-3p, mmu-miR-291a-3p, mmu-miR-106b-5p, mmu-miR-295-3p, mmu-miR-206-3p, mmu-miR-181a-5p, mmu-miR-30c-5p, mmu-miR-129-2-3p, mmu-miR-17-5p, mmu-miR-543-3p, mmu-miR-3065-5p, mmu-miR-377-3p, mmu-miR-324-3p, mmu-miR-466i-3p, mmu-miR-194-5p, mmu-miR-5127, mmu-miR-106a-5p, mmu-miR-1943-5p, mmu-miR-30d-5p, mmu-miR-149-5p,
mmu-miR-873a-5p, mmu-miR-15a-5p, mmu-miR-3110-5p, mmu-miR-875-3p, mmu-miR-296-3p, mmu-miR-30a-5p, mmu-miR-1894-5p, mmu-miR-743a-3p, mmu-miR-124-3p, mmu-miR-466k, mmu-miR-301b-3p, mmu-miR-320-3p, mmu-miR-105, mmu-miR-2183, mmu-miR-5116, mmu-miR-362-3p, mmu-miR-340-5p, mmu-miR-362-5p, mmu-miR-669b-5p, mmu-miR-30e-5p, mmu-let-7e-5p, mmu-miR-384-5p, mmu-miR-599, mmu-miR-410-3p, mmu-miR-20a-5p,
mmu-miR-3064-5p, mmu-miR-224-5p, mmu-miR-223-3p, mmu-miR-1983, mmu-miR-675-3p, mmu-miR-23a-3p, mmu-miR-19b-3p, mmu-miR-466l-3p, mmu-miR-30b-5p, mmu-miR-345-3p, mmu-miR-329-3p, mmu-miR-1958, mmu-miR-463-3p, mmu-miR-24-3p, mmu-let-7a-5p, mmu-miR-466l-5p, mmu-miR-93-5p, mmu-miR-129-1-3p, mmu-miR-3085-3p, mmu-miR-5125, mmu-miR-29b-3p, mmu-miR-743b-3p, mmu-miR-302b-3p, mmu-miR-344d-3p, mmu-miR-125b-2-3p,
mmu-miR-344e-3p, mmu-miR-541-5p, mmu-miR-294-3p, mmu-miR-150-5p, mmu-miR-5101, mmu-miR-703, mmu-miR-190a-5p, mmu-miR-136-5p, mmu-miR-125a-5p, mmu-let-7b-5p, mmu-miR-412-3p, mmu-miR-466i-5p, mmu-miR-302d-3p, mmu-miR-27a-3p, mmu-miR-3470b
